Gene list: BFTC-909
Species: Homo sapiens
Database: Harmonizome dataset Sanger Dependency Map Cancer Cell Line Proteomics
Description: cell line derived from Kidney Carcinoma Tumour (Cell Model Passports, SIDM00988)
Link: https://cellmodelpassports.sanger.ac.uk/passports/SIDM00988
Set type: cell line
Association: gene-cell line associations by differential expression of genes across cell lines
Measurement: protein expression by mass spectrometry

Higher abundance (99):
- AK3 (adenylate kinase 3)
- AKAP6 (A-kinase anchoring protein 6)
- ALCAM (activated leukocyte cell adhesion molecule)
- ALPK3 (alpha kinase 3)
- ANKHD1 (ankyrin repeat and KH domain containing 1)
- ASPH (aspartate beta-hydroxylase)
- ATAD3A (ATPase family AAA domain containing 3A)
- ATAD3B (ATPase family AAA domain containing 3B)
- ATP2B1 (ATPase plasma membrane Ca2+ transporting 1)
- BYSL (bystin like)
- C1orf116 (chromosome 1 open reading frame 116)
- CCDC93 (CCC complex scaffolding subunit CCDC93)
- CD274 (CD274 molecule)
- CDH6 (cadherin 6)
- CEBPE (CCAAT enhancer binding protein epsilon)
- CENPM (centromere protein M)
- COX11 (cytochrome c oxidase copper chaperone COX11)
- DHFR (dihydrofolate reductase)
- DNAJC1 (DnaJ heat shock protein family (Hsp40) member C1)
- DOCK2 (dedicator of cytokinesis 2)
- DOCK9 (dedicator of cytokinesis 9)
- ERMP1 (endoplasmic reticulum metallopeptidase 1)
- EXOC1 (exocyst complex component 1)
- EXOC2 (exocyst complex component 2)
- FAM120B (family with sequence similarity 120 member B)
- FN1 (fibronectin 1)
- FOXP4 (forkhead box P4)
- FRRS1 (ferric chelate reductase 1)
- GATM (glycine amidinotransferase)
- GLIPR2 (GLI pathogenesis related 2)
- GNB1 (G protein subunit beta 1)
- HAUS6 (HAUS augmin like complex subunit 6)
- HBB (hemoglobin subunit beta)
- HM13 (histocompatibility minor 13)
- IDH3A (isocitrate dehydrogenase (NAD(+)) 3 catalytic subunit alpha)
- IDH3G (isocitrate dehydrogenase (NAD(+)) 3 non-catalytic subunit gamma)
- IFT122 (intraflagellar transport 122)
- IGF2R (insulin like growth factor 2 receptor)
- IL18R1 (interleukin 18 receptor 1)
- JAM3 (junctional adhesion molecule 3)
- KCNIP3 (potassium voltage-gated channel interacting protein 3)
- KCTD5 (potassium channel tetramerization domain containing 5)
- KMT2D (lysine methyltransferase 2D)
- L1CAM (L1 cell adhesion molecule)
- LGALS8 (galectin 8)
- LLPH (LLP homolog, long-term synaptic facilitation factor)
- LMNB2 (lamin B2)
- LOC105371637 (uncharacterized LOC105371637)
- MAGED1 (MAGE family member D1)
- MAP2K6 (mitogen-activated protein kinase kinase 6)
- MED20 (mediator complex subunit 20)
- MEF2B (myocyte enhancer factor 2B)
- MIER1 (MIER1 transcriptional regulator)
- MKI67 (marker of proliferation Ki-67)
- MMAA (metabolism of cobalamin associated A)
- MPDZ (multiple PDZ domain crumbs cell polarity complex component)
- MTDH (metadherin)
- MTR (5-methyltetrahydrofolate-homocysteine methyltransferase)
- NDUFAF2 (NADH:ubiquinone oxidoreductase complex assembly factor 2)
- NME7 (NME/NM23 family member 7)
- NRP2 (neuropilin 2)
- NUB1 (negative regulator of ubiquitin like proteins 1)
- OR52N2 (olfactory receptor family 52 subfamily N member 2)
- ORC1 (origin recognition complex subunit 1)
- PDCD1LG2 (programmed cell death 1 ligand 2)
- PHACTR4 (phosphatase and actin regulator 4)
- PLGRKT (plasminogen receptor with a C-terminal lysine)
- POLA1 (DNA polymerase alpha 1, catalytic subunit)
- PPIF (peptidylprolyl isomerase F)
- PPOX (protoporphyrinogen oxidase)
- PTPN6 (protein tyrosine phosphatase non-receptor type 6)
- PTPRE (protein tyrosine phosphatase receptor type E)
- QPCTL (glutaminyl-peptide cyclotransferase like)
- RAB23 (RAB23, member RAS oncogene family)
- RAB2A (RAB2A, member RAS oncogene family)
- RPAP1 (RNA polymerase II associated protein 1)
- RPF1 (ribosome production factor 1 homolog)
- RPGRIP1L (RPGRIP1 like)
- RPS15 (ribosomal protein S15)
- RRAGC (Ras related GTP binding C)
- RRM2 (ribonucleotide reductase regulatory subunit M2)
- SF3A2 (splicing factor 3a subunit 2)
- SHKBP1 (SH3KBP1 binding protein 1)
- SLC4A2 (solute carrier family 4 member 2)
- SMARCA2 (SWI/SNF related BAF chromatin remodeling complex subunit ATPase 2)
- SNX8 (sorting nexin 8)
- SPECC1 (sperm antigen with calponin homology and coiled-coil domains 1)
- STX4 (syntaxin 4)
- STXBP3 (syntaxin binding protein 3)
- SUGP1 (SURP and G-patch domain containing 1)
- TAF10 (TATA-box binding protein associated factor 10)
- TBCE (tubulin folding cofactor E)
- TFIP11 (tuftelin interacting protein 11)
- TPM1 (tropomyosin 1)
- TPM2 (tropomyosin 2)
- TTC4 (tetratricopeptide repeat domain 4)
- URB1 (URB1 ribosome biogenesis factor)
- USP47 (ubiquitin specific peptidase 47)
- USP9X (ubiquitin specific peptidase 9 X-linked)

Lower abundance (97):
ABCD1, ACBD6, AHDC1, APPL1, ARL2BP, ARPC1A, ATF2, ATP6V1D, ATPAF1, C1D, C1orf52, CAMSAP2, CAP2, CAT, CCDC167, CEBPZ, CIP2A, CSTF2T, CUL5, DCAF7, DCD, DNAJC16, EED, EEF1E1, EIF2AK3,
ELP3, EPN3, FAM120C, GAK, GEMIN2, GINS1, GSPT2, HSF1, INTS1, INTS3, INTS6, LOC105369582, LOC105374608, LRRC27, LTA4H, MACROD1, MED17, MGMT, MIR513A1, MTA1, MYO19, NAE1, NDC80, NELFE, NIT2,
NMI, NOL8, NR0B1, NYAP1, OTUB1, P3H4, PIGO, POLR2G, POP7, PPIH, PPP3CA, PPP4R1, PSMB10, QRICH1, RANBP10, RBM45, RELA, RETSAT, RFX1, RMI2, ROCK2, RPP25, RPRD1A, SAMHD1, SFT2D3,
SIRAL1, SPDL1, SRI, SRSF5, TAB1, TDRD3, TIPRL, TUBB4A, UBE2K, UBE2S, UBE2V1, UBP1, UFC1, USF1, USP14, VPS4B, WDR70, XPO4, XRN1, YTHDF2, ZC3H6, ZNF579
